FUT7 (Homo sapiens): relations recorded in curated interaction databases

FUT7 interacts with CTXN3 (IntAct/BioGRID) [PMID 32296183]; CXCL9 (IntAct/BioGRID) [PMID 32296183]; GPR160 (BioGRID) [PMID 33961781]; HSPA5 (BioGRID) [PMID 33961781]; TLR10 (HPRD) [PMID 16482509]; YTHDF1 (BioGRID) [PMID 33961781].